GO term: regulation of dendrite development
Species: Mus musculus
Database: Gene Ontology annotations
Description: Any process that modulates the frequency, rate or extent of dendrite development.
Identifier: GO:0050773
Parent terms: is a regulation of neuron projection development; is a regulation of developmental process
Regulates: regulates dendrite development
Child terms with annotated genes: regulation of dendrite morphogenesis (108); positive regulation of dendrite development (23); negative regulation of dendrite development (12)
Aspect: biological process
Evidence codes: IBA biological aspect of ancestor; IDA direct assay; IEA electronic annotation; IGI genetic interaction; IMP mutant phenotype; ISO sequence orthology; ISS sequence or structural similarity

Genes annotated directly (17):
- Camk1d (calcium/calmodulin-dependent protein kinase ID): involved in, ISS; IEA; ISO
- Camsap2 (calmodulin regulated spectrin-associated protein family, member 2): involved in, ISS; ISO; IEA
- Cdc20 (cell division cycle 20): involved in, ISO; IEA
- Crk (Crk proto-oncogene, adaptor protein): acts upstream of or within, IGI with Crkl PMID:18477607
- Crkl (Crk like proto-oncogene, adaptor protein): acts upstream of or within, IGI with Crk PMID:18477607
- Csmd3 (CUB and Sushi multiple domains 3): involved in, IMP PMID:27033969
- Dgkg (diacylglycerol kinase, gamma): involved in, IMP PMID:32033984
- Kalrn (kalirin, RhoGEF kinase): involved in, ISO; IEA
- Kndc1 (kinase non-catalytic C-lobe domain (KIND) containing 1): acts upstream of or within, IDA (regulates dendrite development) PMID:17984326
- Mark1 (MAP/microtubule affinity regulating kinase 1): involved in, IMP (occurs in neuron) PMID:18492799
- Mfsd2a (MFSD2 lysolipid transporter A, lysophospholipid): acts upstream of, IMP (happens during neonate stage; part of brain development) PMID:30074985
- Mir132 (microRNA 132): acts upstream of or within, IGI with Mir212 PMID:21059906
- Mir212 (microRNA 212): acts upstream of or within, IGI with Mir132 PMID:21059906
- Prex1 (phosphatidylinositol-3,4,5-trisphosphate-dependent Rac exchange factor 1): involved in, ISO; IEA
- Rab17 (RAB17, member RAS oncogene family): involved in, IMP PMID:22291024
- Rtn4ip1 (reticulon 4 interacting protein 1): involved in, IMP PMID:26593267
- Sez6 (seizure related gene 6): acts upstream of or within, IMP PMID:18031681 | involved in, IBA

Genes annotated directly: involved in, ISO (6):
Rapgef4, Ss18l1, Ntrk2, Cdkl5, Rhoa, Bcl11a

Further genes annotated to more specific terms (131):
- Cul7 (cullin 7)
- Tmem106b (transmembrane protein 106B)
- D130043K22Rik (RIKEN cDNA D130043K22 gene)
- Efhc2 (EF-hand domain (C-terminal) containing 2)
- Kctd12 (potassium channel tetramerisation domain containing 12)
- Numb (NUMB endocytic adaptor protein)
- Hecw2 (HECT, C2 and WW domain containing E3 ubiquitin protein ligase 2)
- Akap5 (A kinase anchor protein 5)
- Gorasp1 (golgi reassembly stacking protein 1)
- Ankrd27 (ankyrin repeat domain 27)
- Xlr3b (X-linked lymphocyte-regulated 3B)
- Crp (C-reactive protein, pentraxin-related)
- Cyth2 (cytohesin 2)
- Nr2e1 (nuclear receptor subfamily 2, group E, member 1)
- Arf6 (ARF GTPase 6)
- Stau2 (staufen double-stranded RNA binding protein 2)
- Alk (anaplastic lymphoma kinase)
- Nedd4l (neural precursor cell expressed, developmentally down-regulated gene 4-like)
- Myo5b (myosin VB)
- Ptprd (protein tyrosine phosphatase receptor type D)
- Actr2 (actin related protein 2)
- Cux1 (cut-like homeobox 1)
- Srcin1 (SRC kinase signaling inhibitor 1)
- Ptprz1 (protein tyrosine phosphatase receptor type Z, polypeptide 1)
- Fbxo31 (F-box protein 31)
- Hdac6 (histone deacetylase 6)
- Opa1 (OPA1, mitochondrial dynamin like GTPase)
- Clip1 (CAP-GLY domain containing linker protein 1)
- Mapre3 (microtubule-associated protein, RP/EB family, member 3)
- Met (met proto-oncogene, receptor tyrosine kinase)
- Rab21 (RAB21, member RAS oncogene family)
- Pafah1b1 (platelet-activating factor acetylhydrolase, isoform 1b, subunit 1)
- Tlx2 (T cell leukemia, homeobox 2)
- Syne1 (spectrin repeat containing, nuclear envelope 1)
- Dab2ip (disabled 2 interacting protein)
- Sh3glb1 (SH3-domain GRB2-like B1 (endophilin))
- Cask (calcium/calmodulin dependent serine protein kinase)
- Gsk3a (glycogen synthase kinase 3 alpha)
- Il1rapl1 (interleukin 1 receptor accessory protein-like 1)
- Cux2 (cut-like homeobox 2)
- Itpka (inositol 1,4,5-trisphosphate 3-kinase A)
- Tbc1d24 (TBC1 domain family, member 24)
- Epha4 (Eph receptor A4)
- Grin1 (glutamate receptor, ionotropic, NMDA1 (zeta 1))
- Tnik (TRAF2 and NCK interacting kinase)
- Camk2b (calcium/calmodulin-dependent protein kinase II, beta)
- Fzd4 (frizzled class receptor 4)
- Obsl1 (obscurin-like 1)
- Cttn (cortactin)
- Crtc1 (CREB regulated transcription coactivator 1)
- Chrna3 (cholinergic receptor, nicotinic, alpha polypeptide 3)
- Baiap2 (brain-specific angiogenesis inhibitor 1-associated protein 2)
- Bhlhb9 (basic helix-loop-helix domain containing, class B9)
- Sema4d (sema domain, immunoglobulin domain (Ig), transmembrane domain (TM) and short cytoplasmic domain, (semaphorin) 4D)
- Fbxw8 (F-box and WD-40 domain protein 8)
- Carm1 (coactivator-associated arginine methyltransferase 1)
- Iqgap1 (IQ motif containing GTPase activating protein 1)
- Reln (reelin)
- Sdc2 (syndecan 2)
- Wnt5a (WNT family member 5A)
- Vamp7 (vesicle-associated membrane protein 7)
- Rap2a (RAS related protein 2a)
- Hecw1 (HECT, C2 and WW domain containing E3 ubiquitin protein ligase 1)
- Cyfip1 (cytoplasmic FMR1 interacting protein 1)
- Cdkl3 (cyclin dependent kinase like 3)
- Lzts1 (leucine zipper, putative tumor suppressor 1)
- Lrp8 (low density lipoprotein receptor-related protein 8, apolipoprotein e receptor)
- Elmo2 (engulfment and cell motility 2)
- Cobl (cordon-bleu WH2 repeat)
- Xlr4b (X-linked lymphocyte-regulated 4B)
- Ppp3ca (protein phosphatase 3, catalytic subunit, alpha isoform)
- Actr3 (ARP3 actin-related protein 3)
- Parp6 (poly (ADP-ribose) polymerase family, member 6)
- Ezh2 (enhancer of zeste 2 polycomb repressive complex 2 subunit)
- Mfn2 (mitofusin 2)
- Ephb2 (Eph receptor B2)
- Ptn (pleiotrophin)
- Mfn1 (mitofusin 1)
- Sgk1 (serum/glucocorticoid regulated kinase 1)
- Vldlr (very low density lipoprotein receptor)
- Sipa1l1 (signal-induced proliferation-associated 1 like 1)
- Stk11 (serine/threonine kinase 11)
- Wls (wntless WNT ligand secretion mediator)
- Dnm1l (dynamin 1-like)
- Rapgef2 (Rap guanine nucleotide exchange factor (GEF) 2)
- Chrnb2 (cholinergic receptor nicotinic beta 2 subunit)
- Caprin2 (caprin family member 2)
- Ache (acetylcholinesterase)
- Sarm1 (sterile alpha and HEAT/Armadillo motif containing 1)
- Pias2 (protein inhibitor of activated STAT 2)
- Zfp296 (zinc finger protein 296)
- Cit (citron)
- Dpysl5 (dihydropyrimidinase-like 5)
- Elavl4 (ELAV like RNA binding protein 4)
- Khdc3 (KH domain containing 3, subcortical maternal complex member)
- Trpc5 (transient receptor potential cation channel, subfamily C, member 5)
- Tiam1 (T cell lymphoma invasion and metastasis 1)
- Slc30a1 (solute carrier family 30 (zinc transporter), member 1)
- Bmp7 (bone morphogenetic protein 7)
- Marcks (myristoylated alanine rich protein kinase C substrate)
- Pacsin1 (protein kinase C and casein kinase substrate in neurons 1)
- Numbl (numb-like)
- Afdn (afadin, adherens junction formation factor)
- Adgrb3 (adhesion G protein-coupled receptor B3)
- Ywhah (tyrosine 3-monooxygenase/tryptophan 5-monooxygenase activation protein, eta polypeptide)
- Pak3 (p21 (RAC1) activated kinase 3)
- Nsmf (NMDA receptor synaptonuclear signaling and neuronal migration factor)
- Mgarp (mitochondria localized glutamic acid rich protein)
- Id1 (inhibitor of DNA binding 1, HLH protein)
- Neurog3 (neurogenin 3)
- Caprin1 (cell cycle associated protein 1)
- Bmp5 (bone morphogenetic protein 5)
- Ptprf (protein tyrosine phosphatase receptor type F)
- Dock4 (dedicator of cytokinesis 4)
- Nedd4 (neural precursor cell expressed, developmentally down-regulated 4)
- Gsk3b (glycogen synthase kinase 3 beta)
- Abl1 (Abl proto-oncogene 1, non-receptor tyrosine kinase)
- Trpc6 (transient receptor potential cation channel, subfamily C, member 6)
- Ilk (integrin linked kinase)
- Eef2k (eukaryotic elongation factor-2 kinase)
- Pqbp1 (polyglutamine binding protein 1)
- Dlg4 (discs large MAGUK scaffold protein 4)
- Anapc2 (anaphase promoting complex subunit 2)
- Skor2 (SKI family transcriptional corepressor 2)
- Dhx36 (DEAH-box helicase 36)
- Dbn1 (drebrin 1)
- Grip1 (glutamate receptor interacting protein 1)
- Zdhhc15 (zinc finger, DHHC domain containing 15)
- Robo1 (roundabout guidance receptor 1)
- Fat3 (FAT atypical cadherin 3)
- Nfatc4 (nuclear factor of activated T cells, cytoplasmic, calcineurin dependent 4)
